negative regulation of cell proliferation involved in contact inhibition
Canis lupus familiaris, Gene Ontology annotations

Any process that stops, prevents or reduces the rate or extent of cell proliferation in response to cell density.

Identifier: GO:0060244
Parent terms: is a negative regulation of cell population proliferation; part of contact inhibition
Aspect: biological process
Evidence codes: IEA electronic annotation

Genes annotated directly (1):
- FAP (fibroblast activation protein alpha): involved in, IEA
